Organism: Mus musculus
Source: Gene Ontology annotations
Aspect: biological process
Evidence codes: IDA direct assay; ISA sequence alignment; ISO sequence orthology; ISS sequence or structural similarity; TAS traceable author statement

Genes annotated directly (13):
- Adcy3: acts upstream of or within, TAS PMID:7766992
- Adcy1: acts upstream of or within, TAS PMID:9662407
- Adcy4: acts upstream of or within, TAS PMID:7766992
- Adcy2: acts upstream of or within, TAS PMID:7766992
- Vipr2 (vasoactive intestinal peptide receptor 2): involved in, ISO
- Adcy7: acts upstream of or within, TAS PMID:7961850
- Gnal (guanine nucleotide binding protein, alpha stimulating, olfactory type): acts upstream of or within, IDA PMID:12488442
- Drd1 (dopamine receptor D1): acts upstream of or within, IDA PMID:12488442
- Adcyap1: acts upstream of or within, TAS PMID:9729410
- Ghrhr (growth hormone releasing hormone receptor): involved in, ISO
- Lhcgr (luteinizing hormone/choriogonadotropin receptor): involved in, ISO
- Acr (acrosin prepropeptide): involved in, ISS; ISO
- Calca (calcitonin/calcitonin-related polypeptide, alpha): acts upstream of or within, IDA PMID:8582325; ISA PMID:12704735 | involved in, ISO

GO term: activation of adenylate cyclase activity
Any process that initiates the activity of the inactive enzyme adenylate cyclase.
Identifier: GO:0007190
Synonyms: adenylate cyclase activation; adenylyl cyclase activation
Parent terms: is a positive regulation of adenylate cyclase activity
